Disease: Heart Septal Defects, Ventricular
Species: Homo sapiens
Database: Comparative Toxicogenomics Database
Identifier: MESH:D006345

Marker or mechanism genes (7):
- SALL4 (spalt like transcription factor 4): PMID 30067223
- YES1 (YES proto-oncogene 1, Src family tyrosine kinase): PMID 24478334
- NKX2-5 (NK2 homeobox 5): OMIM 614432
- CITED2 (Cbp/p300 interacting transactivator with ED-rich tail 2): OMIM 614431
- EPO (erythropoietin): PMID 19337937
- GATA4 (GATA binding protein 4): OMIM 614429
- PCSK5 (proprotein convertase subtilisin/kexin type 5): PMID 18519639
